# Aplasia/Hypoplasia of the vagina

Organism: Homo sapiens
Source: Human Phenotype Ontology gene annotations

Aplasia or developmental hypoplasia of the vagina.

Genes with this phenotype in their diseases (27):
- SCLT1 (sodium channel and clathrin linker 1): Bardet-Biedl syndrome (ORPHA:110, occasional)
- TRIM32 (tripartite motif containing 32): Bardet-Biedl syndrome (ORPHA:110, occasional)
- BBS9 (Bardet-Biedl syndrome 9): Bardet-Biedl syndrome (ORPHA:110, occasional)
- BBIP1 (BBSome interacting protein 1): Bardet-Biedl syndrome (ORPHA:110, occasional)
- MKS1 (MKS transition zone complex subunit 1): Bardet-Biedl syndrome (ORPHA:110, occasional)
- CEP290 (centrosomal protein 290): Bardet-Biedl syndrome (ORPHA:110, occasional)
- SCAPER (S-phase cyclin A associated protein in the ER): Bardet-Biedl syndrome (ORPHA:110, occasional)
- BBS7 (Bardet-Biedl syndrome 7): Bardet-Biedl syndrome (ORPHA:110, occasional)
- CEP19 (centrosomal protein 19): Bardet-Biedl syndrome (ORPHA:110, occasional)
- BBS4 (Bardet-Biedl syndrome 4): Bardet-Biedl syndrome (ORPHA:110, occasional)
- ARL6 (ARF like GTPase 6): Bardet-Biedl syndrome (ORPHA:110, occasional)
- BBS1 (Bardet-Biedl syndrome 1): Bardet-Biedl syndrome (ORPHA:110, occasional)
- IFT172 (intraflagellar transport 172): Bardet-Biedl syndrome (ORPHA:110, occasional)
- LZTFL1 (leucine zipper transcription factor like 1): Bardet-Biedl syndrome (ORPHA:110, occasional)
- CFAP418 (cilia and flagella associated protein 418): Bardet-Biedl syndrome (ORPHA:110, occasional)
- MKKS (MKKS centrosomal shuttling protein): Bardet-Biedl syndrome (ORPHA:110, occasional)
- BBS12 (Bardet-Biedl syndrome 12): Bardet-Biedl syndrome (ORPHA:110, occasional)
- GLI3 (GLI family zinc finger 3): Pallister-Hall syndrome (ORPHA:672, very rare)
- NPHP1 (nephrocystin 1): Bardet-Biedl syndrome (ORPHA:110, occasional)
- IFT27 (intraflagellar transport 27): Bardet-Biedl syndrome (ORPHA:110, occasional)
- BBS10 (Bardet-Biedl syndrome 10): Bardet-Biedl syndrome (ORPHA:110, occasional)
- TTC8 (tetratricopeptide repeat domain 8): Bardet-Biedl syndrome (ORPHA:110, occasional)
- BBS2 (Bardet-Biedl syndrome 2): Bardet-Biedl syndrome (ORPHA:110, occasional)
- WDPCP (WD repeat containing planar cell polarity effector): Bardet-Biedl syndrome (ORPHA:110, occasional)
- SDCCAG8 (SHH signaling and ciliogenesis regulator SDCCAG8): Bardet-Biedl syndrome (ORPHA:110, occasional)
- BBS5 (Bardet-Biedl syndrome 5): Bardet-Biedl syndrome (ORPHA:110, occasional)
- IFT74 (intraflagellar transport 74): Bardet-Biedl syndrome (ORPHA:110, occasional)

Further genes annotated to more specific terms (20):
B3GLCT, CYB5A, CYP11B1, CYP17A1, DHX37, GATA3, GATA4, IRF6, MAP3K1, NR0B1, NR5A1, PAX3, PPP2R1A, SOX9, SRY, VAMP7, WNT4, WT1, WWOX, ZFPM2

Identifier: HP:0011026
Synonyms: Absent/small vagina; Absent/underdeveloped vagina
Parent terms: is a Abnormal vagina morphology
Child terms with annotated genes: Aplasia of the vagina (4); Hypoplasia of the vagina (16)
